# Fanconi anemia complementation group J

Organism: Rattus norvegicus
Source: Rat Genome Database disease ontology annotations
Evidence codes: ISO sequence orthology

A Fanconi anemia that has material basis in homozygous or compound heterozygous mutation in the BRIP1 gene on chromosome 17q22.

Genes annotated directly (1):
- Brip1 (BRCA1 interacting DNA helicase 1): ISO from CTD; ISO from OMIM; ISO from ClinVar PMID:11301010; 1 more

Identifier: DOID:0111097
Synonyms: FANCJ
Parent terms: is a monogenic disease; is a Fanconi anemia
